MTND4P12
Homo sapiens, miEAA, NPInter mature

microRNAs (11):
hsa-miR-103a-2-5p, hsa-miR-138-2-3p, hsa-miR-16-1-3p, hsa-miR-195-3p, hsa-miR-217-5p, hsa-miR-22-3p, hsa-miR-299-3p, hsa-miR-340-5p, hsa-miR-373-3p, hsa-miR-4458, hsa-miR-4500
